Organism: Homo sapiens
Source: Enrichr library Rummagene transcription factors
Set type: gene sets mined from supplementary tables of open-access papers
Resource: https://rummagene.com/

Genes (814):
PTGER4, GCH1, TRIM41, RC3H2, P2RY1, PRRT4, DTX4, SERPINB7, PCNA, ZNF48, IRF8, CSRNP1, IL6ST, ZDHHC7, TLNRD1, AP5S1, CCL20, AASDHPPT, CSF2, PCDH8, FAM81A, ZHX3, HIVEP2, SLX4, METTL4,
IFNA6, PPEF2, TMEM70, CXCL2, HILPDA, IL27, STARD7, NRP2, POGK, TMEM102, IRF2BPL, CCL22, FGL2, ETV3, NFKBIZ, BTG2, SRSF5, KDM6B, PMP22, SNX33, PLA2G2D, RHEBL1, TMEM250, ING2, TMEM88,
DGCR8, PRICKLE3, PARP8, HEY2, SMARCA5, PGAP4, RELA, SLC25A25, MGA, SAP30, DDX3X, PNP, TNFSF9, TOP1, ZNF282, NXPE3, SKIL, DUSP7, IL10, TFCP2, SLC25A28, MTNR1B, SLC36A4, GALNT7, PHLDA2,
B3GNT7, RBM18, GPR146, LTA, TMEM54, BCL6B, ZSCAN2, SEMA4B, SLAMF7, IL18, TPRN, CCL11, ARL11, THAP11, GPR132, SMAD2, PARS2, CFLAR, CDC7, PIP5K1A, PDP2, CLIC4, EXTL3, RNF19A, LMBR1L,
PLK3, SERPINB2, KCTD10, RYBP, MRPL28, CCL8, ZFTRAF1, IFRD1, CD48, PRMT6, SEMA6A, NT5C, MNT, BIRC3, WDR81, FAM177A1, CEP85L, ZNF697, ABCA1, IRAK2, PAWR, IFNA13, PDK4, ZC3H12A, SLC11A2,
TLL2, ZSWIM1, ZNF322, BHLHE41, ITGB8, SLC16A6, SUV39H1, NOD2, IPMK, BNIP5, PLAUR, NR4A1, RFK, ZCWPW1, PLK2, EREG, PANX1, SBSN, MIER1, ADAT3, EGLN2, IRAK3, NAIF1, MTRFR, SNX10,
GPR85, CLEC14A, BORCS6, NOL4L, COX19, CNPPD1, PAPSS2, RSBN1L, SESN3, MTMR1, IL1A, PPP3CC, PABPC3, DNAJB4, BATF3, ADAMTS1, RBM12B, IL1B, CCDC85B, ZUP1, LAMP2, BMP2K, BICRAL, DHRS7, CTNNA1,
GTF2H4, RHPN2P1, ABTB2, IL23A, SLC12A5, PHF20, PIK3AP1, PYHIN1, TRIM24, NUPR1, PNRC1, CD69, ANXA1, LAMB1, FEM1C, IRF4, CEP19, MCOLN2, UBTF, DDX5, C2CD2, SOD2, PNRC2, PCMTD2, ZFP14,
CNOT9, TBC1D10B, RHPN2, TMEM47, PDP1, DNMBP, SIRT4, VCAM1, IFNLR1, KLF4, MAMLD1, KCTD12, GPCPD1, FRMD6, TRAF4, OTUD1, ZBED4, SH2D1B, NOCT, APPL2, ELL2, IRF1, EFNB1, ZNF2, CCL3L3,
JPH1, ATE1, MLH3, NFKB2, PFKFB3, ABL2, KCTD21, KIAA0232, NFE2L2, ZNF768, BCR, CCDC137, HSPA1L, TPMT, PRDM1, CCL3L1, CEBPD, RGS1, NOS2, SIRT1, G0S2, RNF222, JUNB, N4BP1, IFNA21,
REL, ICAM1, EHD1, ZNF648, USF1, ELK1, MIEF2, THNSL1, PCK2, SPRY2, CHKA, GJA1, MTCP1, DNAAF2, ZNF318, NEURL4, NFKBIE, LENG9, GPR65, PGM2, ARHGAP9, ZNF710, NINJ1, EDN1, ATP2A2,
RGS16, USP53, SAMSN1, DAAM1, IL6, TNIP1, KLHL20, CCR5, RNF152, IFNA2, CCL3, HS6ST1, SLC1A2, ALDH1B1, PEX11A, TFEC, LIPG, NLRP3, FMNL3, ENTPD7, CENPC, MARCHF3, NFKBIL1, IFIT1B, TUBGCP5,
IDO1, TNFSF15, RELB, MARCKS, MASTL, STK38L, TMPPE, LIF, ZNF449, B4GALT6, ZNF638, TIRAP, ERRFI1, HMOX2, PPP1R3D, CCL13, CCL2, ICAM5, GIT1, TNIP3, PHF6, STK17B, RUNDC1, UGCG, CALCRL,
ACAP2, TNFAIP8, TNFAIP2, OSBPL7, BCL2L14, STARD3NL, RIPK2, TMEM51, TRIM59, STX11, ACER2, IFNA14, RGS4, IER5, CLCF1, IKBKE, BRD3, BCL2A1, SUSD6, ARL4C, TRIM65, IL2RA, CHD9, DHX34, DOK3,
DYRK3, TLR2, CYP27B1, STAT5A, HBEGF, DCUN1D3, CD80, DUSP6, EBI3, MIDN, NR2F6, RNF135, RB1CC1, CSF3, FAM120B, CXCL1, CCDC87, PMAIP1, ORC5, MNDA, CXCL11, VASH1, TMEM86A, TIMP1, DCAF17,
PPARG, COG3, SLC19A2, DUSP16, ZNF213, LONRF1, STOM, HYLS1, ZNF668, B4GALT5, NRIP1, PWWP2B, PIMREG, BCL3, SOCS1, ABHD10, IL23R, GFPT2, SNN, SLC12A9, IFNB1, MED1, PELI1, LARP1B, SH2B1,
TANK, IFNA10, EEIG2, AARD, HEATR9, BHLHE40, MIDEAS, FOXJ2, IFNA16, EDNRB, MON1A, CDK12, ZBTB10, SYN1, LRCH1, KIF7, GPR19, NFKBIA, KLHL42, TIMM21, ZNF174, ZNF319, ZNF688, RHOH, PDLIM5,
FANCF, PLAU, CXCL3, ZBTB42, CASP9, ZNF248, RBFA, TIPE1, PLXNA1, PTGS2, BLOC1S5, ZNF383, NUP43, DEUP1, KBTBD4, PAQR4, SLC26A9, ELL, FBXL19, NUP98, RBM47, CREB5, TRIP10, RAB11FIP5, DNAJC16,
ANKRD33B, STARD8, IFNA4, GXYLT1, ARRDC4, TNFAIP6, ID3, TNFSF11, ANKRD22, RSBN1, CSRNP2, WDR74, SLC39A10, MAP3K5, KLHDC3, UBASH3B, PHLDB3, TRIM35, MIGA1, FIGNL1, FAM78A, FOSB, TBC1D2B, RASSF7, FBXW7,
RND1, PIK3R5, ARL5B, CHST14, PGLYRP2, TFAP4, MIOS, KLF5, ZNF287, RAB21, PAXIP1, JPT1, CASP8AP2, IL7R, AMIGO1, GADD45B, MFSD2A, PPP1R37, MAP3K8, HIP1R, SMARCAD1, TRAF1, TEC, CCRL2, ACOD1,
CHAC1, SOWAHD, PIM3, ZMYND15, SHPRH, PPA1, KLHL22, RGS5, MYO1C, GDF15, ITPKB, CXCL10, PHF12, ATP1B1, SLC35A5, ALAS1, GPR160, IER3, CD40, ZSWIM3, ZNF182, GPR84, PTAFR, DUSP14, PAQR8,
CITED2, MSC, DFFB, NPC1, IL10RB, CALCOCO2, SHQ1, ATF5, CEP85, RREB1, FAM222B, LITAF, FSCN1, ARSG, MB21D2, CD38, ECD, FPGT, ZC3H12C, TMEM186, ARX, MED11, LZTS2, P2RY13, PIK3R1,
ATF3, THAP3, UCP3, NLRP12, SLC35G1, HLTF, DOK2, ZBTB7B, USP54, ODC1, IFIT1, GPR171, IL16, IL7, KMT5C, RAB30, BAZ1A, CSF1, DESI2, ZBTB1, RGCC, FAS, PDHX, ARG2, PHF23,
E2F2, IFNA1, CCDC9B, CFAP184, POLR1F, CYRIA, MSL1, CALD1, FBXL20, PTGES3L, TRIM21, CEP97, SGMS2, WTAP, AREG, PALB2, DYRK2, PDE4B, DUSP8, FILIP1L, IL10RA, TBC1D12, TBK1, CCNG2, DEDD2,
SLC48A1, TBC1D2, ETS2, RNF19B, PLAGL2, ARRDC3, B4GAT1, STEAP4, DNAJC28, MAP3K14, DUSP2, DUSP4, INAFM2, CD14, LTA4H, RAB43, IRS2, SEMA4G, SESN2, TMEM267, SMOX, LYSMD2, SMAD7, CLP1, LTB4R,
PPP4R2, GATAD1, TIFA, MLKL, ZBTB14, ARAP2, KDM3B, OLR1, NR2E1, NFKB1, ZFP64, LYSMD1, DHX58, ITPRID2, CILK1, AK7, DMXL2, TIAM2, ZBTB48, USP37, CCL18, BCLAF1, TRIM8, P2RY14, TBC1D9,
CYP1A1, LPAR6, PRDM8, TNF, PTGIR, TNFSF8, TNFAIP3, RHOBTB1, CACNA1A, ACTB, PHF13, TCHP, CALHM2, CD72, IFNA7, PSTPIP2, KLHL27, HPS6, HRH1, SNX21, ERF, F3, ZNF831, NAMPT, KLF11,
CYTH1, CDK17, CCL5, SLC4A7, TRAF6, TIPARP, TIGD2, SLC2A6, PALM2AKAP2, IFFO1, JDP2, CHIC2, NEURL3, SNAP23, PTGES, AP1S3, PISD, RAPGEF2, EMID1, PABPC1, ID2, CNNM4, EFNB2, LRRC25, NFKBID,
IL15, MAPKAPK2, PTPN1, CENPU, TRIM36, DUSP5, TRIM32, IGF2BP3, SMYD4, RNF39, NFKBIB, SOCS3, ZNFX1, CYLD, PSMD10, MOB3C, IFIH1, IQCC, DSTYK, PPIF, IRF2BP2, ALKBH2, HSDL1, SLA, DENND4A,
S100PBP, SLC25A19, ZFP30, ARHGAP39, IFIT2, RND3, SDC4, FOSL1, RASL10B, ZBED5, FAM217B, ISG15, TRIM14, CDK5R1, NECAP1, RIGI, SOX4, RASSF2, SLC46A2, DDI2, IFNA5, FFAR2, PORCN, CD274, MMP2,
MAP3K11, IFNA8, ZNF32, NADK, ACSL1, SAP30L, INHBA, TGIF2, CDKN1A, CMTR2, TCEANC2, ZNF703, TOPORS, EGR1, TIGD5, PLEK, IL4R, CYP4F22, MCL1, IL12B, PKIB, CCDC14, ACKR2, CHST4, IL1RAP,
B3GLCT, PTGS1, MAFF, VEGFA, SNAI1, TIPIN, ZNF250, SWSAP1, B3GNT2, PIM2, ABCC5, ILDR1, SSH2, POMK, ADM, FJX1, MAST3, JAG1, KMO, SPSB2, MOCOS, EXD1, BSPRY, PIM1, PPP1R15A,
ADORA2A, PSD, TMEM120B, ARID5A, SOCS5, NDEL1, ARL16, COA4, ZNF524, BICRA, XKR8, IFNA17, PTGER2, TXNIP

Set: PMC7468443-Data Sheet 2.xlsx-DEG 2H LPS-Unnamed 7 IRF6
Study: PMC7468443
